# positive regulation of cell cycle phase transition

Organism: Homo sapiens
Source: miEAA, miRPathDB GO Biological process mature

microRNAs (42):
hsa-miR-494-3p, hsa-miR-196b-5p, hsa-let-7a-5p, hsa-miR-138-5p, hsa-miR-146a-5p, hsa-miR-556-5p, hsa-miR-210-3p, hsa-miR-16-1-3p, hsa-miR-3191-5p, hsa-miR-27a-5p, hsa-miR-26a-5p, hsa-miR-503-5p, hsa-miR-4524a-5p, hsa-miR-133b, hsa-miR-145-5p, hsa-miR-29a-3p, hsa-miR-6838-5p, hsa-miR-99a-5p, hsa-miR-126-3p, hsa-miR-215-5p, hsa-miR-497-5p, hsa-miR-548at-5p, hsa-miR-195-5p, hsa-miR-15b-5p, hsa-miR-193b-3p,
hsa-miR-185-5p, hsa-miR-424-5p, hsa-miR-16-5p, hsa-miR-92a-3p, hsa-miR-422a, hsa-miR-125b-5p, hsa-miR-192-5p, hsa-miR-155-5p, hsa-miR-196a-5p, hsa-miR-646, hsa-miR-935, hsa-miR-15a-5p, hsa-miR-574-3p, hsa-miR-206, hsa-miR-200a-3p, hsa-miR-4524b-5p, hsa-miR-25-3p
